Relations of Homo sapiens ZNF512 in curated interaction databases, through Pathway Commons

ZNF512 interacts with ABT1 (BioGRID) [PMID 33961781]; ADARB1 (BioGRID) [PMID 33961781]; ANOS1 (BioGRID) [PMID 33961781]; APEX1 (BioGRID) [PMID 34079125]; AURKAIP1 (IntAct/BioGRID) [PMID 29568061]; BBX (IntAct/BioGRID) [PMID 28514442, 33961781]; BCOR (IntAct/BioGRID) [PMID 27505670]; BET1 (IntAct/BioGRID) [PMID 29568061]; BLM (IntAct/BioGRID) [PMID 28514442, 33961781]; BRD4 (BioGRID) [PMID 30554943]; BUD13 (IntAct/BioGRID) [PMID 28514442, 33961781]; C9orf78 (BioGRID) [PMID 35241646]; CBX1 (IntAct/BioGRID) [PMID 26496610]; CBX3 (BioGRID) [PMID 34079125]; CCDC137 (BioGRID) [PMID 33961781]; CCDC71 (BioGRID) [PMID 34780483]; CDC14B (IntAct/BioGRID) [PMID 27880917]; CDK7 (IntAct) [PMID 29568061]; CEBPZ (IntAct/BioGRID) [PMID 28514442, 33961781]; CENPA (BioGRID) [PMID 34079125]; CENPU (IntAct/BioGRID) [PMID 28514442, 33961781]; CGAS (BioGRID) [PMID 30471916]; CHD3 (BioGRID) [PMID 28977666]; CHD4 (BioGRID) [PMID 28977666]; CNBP (IntAct/BioGRID) [PMID 28514442, 33961781].
ZNF512 interacts with COIL (BioGRID) [PMID 34079125]; DDB2 (BioGRID) [PMID 37689310]; DDRGK1 (BioGRID) [PMID 32807901]; DDX21 (IntAct/BioGRID) [PMID 28514442, 33961781]; DDX24 (IntAct/BioGRID) [PMID 28514442, 33961781]; DDX27 (BioGRID) [PMID 33961781]; DDX31 (IntAct/BioGRID) [PMID 28514442, 33961781]; DDX51 (IntAct/BioGRID) [PMID 28514442, 33961781]; DDX54 (IntAct/BioGRID) [PMID 28514442, 33961781]; DGCR8 (BioGRID) [PMID 33961781]; DLST (IntAct/BioGRID) [PMID 29128334]; DNAJC8 (BioGRID) [PMID 33957083]; DNAJC9 (BioGRID) [PMID 33957083]; EPHA1 (IntAct/BioGRID) [PMID 35384245]; ERBB3 (IntAct/BioGRID) [PMID 35384245]; ESR2 (BioGRID) [PMID 29509190]; ETV3 (IntAct/BioGRID) [PMID 35140242]; FBL (IntAct/BioGRID) [PMID 29568061]; FEV (IntAct/BioGRID) [PMID 35140242]; FGFBP1 (BioGRID) [PMID 33961781]; FLT1 (IntAct/BioGRID) [PMID 35384245]; FLT3 (IntAct/BioGRID) [PMID 35384245]; FTSJ3 (IntAct/BioGRID) [PMID 28514442]; FXR1 (IntAct/BioGRID) [PMID 28514442]; GLI4 (BioGRID) [PMID 33961781].
ZNF512 interacts with GNL2 (IntAct/BioGRID) [PMID 28514442]; GPATCH4 (IntAct/BioGRID) [PMID 28514442, 33961781]; GTPBP4 (IntAct/BioGRID) [PMID 28514442, 33961781]; H1-1 (BioGRID) [PMID 33961781]; H1-4 (BioGRID) [PMID 33961781]; H1-7 (BioGRID) [PMID 33961781]; H2AB2 (BioGRID) [PMID 33961781]; H2AB3 (BioGRID) [PMID 33961781]; H2AC21 (IntAct/BioGRID) [PMID 28514442]; H2AC4 (BioGRID) [PMID 27248496, 33961781]; H2AC8 (BioGRID) [PMID 27248496, 33961781]; H2AZ1 (BioGRID) [PMID 35271311]; H2BC10 (IntAct/BioGRID) [PMID 25281560, 34079125]; H2BC21 (BioGRID) [PMID 35271311]; H2BC4 (IntAct/BioGRID) [PMID 25281560, 34079125]; H2BC6 (IntAct/BioGRID) [PMID 25281560, 34079125]; H2BC7 (IntAct/BioGRID) [PMID 25281560, 34079125]; H2BC8 (IntAct/BioGRID) [PMID 25281560, 34079125]; H3-3A (BioGRID) [PMID 36089195]; H3-3B (BioGRID) [PMID 36089195]; H3C1 (IntAct/BioGRID) [PMID 25281560, 29568061, 34079125, 36089195]; H3C10 (IntAct/BioGRID) [PMID 25281560, 29568061, 34079125, 36089195]; H3C11 (IntAct/BioGRID) [PMID 25281560, 29568061, 34079125, 36089195]; H3C12 (IntAct/BioGRID) [PMID 25281560, 29568061, 34079125, 36089195]; H3C2 (IntAct/BioGRID) [PMID 25281560, 29568061, 34079125, 36089195].
ZNF512 interacts with H3C3 (IntAct/BioGRID) [PMID 25281560, 29568061, 34079125, 36089195]; H3C4 (IntAct/BioGRID) [PMID 25281560, 29568061, 34079125, 36089195]; H3C6 (IntAct/BioGRID) [PMID 25281560, 29568061, 34079125, 36089195]; H3C7 (IntAct/BioGRID) [PMID 25281560, 29568061, 34079125, 36089195]; H3C8 (IntAct/BioGRID) [PMID 25281560, 29568061, 34079125, 36089195]; HDAC2 (IntAct) [PMID 26949739]; HMGA1 (BioGRID) [PMID 35271311]; HMGN5 (BioGRID) [PMID 35271311]; HNRNPL (BioGRID) [PMID 28611215]; IFI16 (BioGRID) [PMID 25693804, 31665637]; IL17B (BioGRID) [PMID 33961781]; KANK2 (IntAct/BioGRID) [PMID 32296183]; KLF12 (IntAct/BioGRID) [PMID 35140242]; KLF15 (IntAct/BioGRID) [PMID 35140242]; KLF16 (IntAct/BioGRID) [PMID 35140242]; KLF6 (IntAct/BioGRID) [PMID 35140242]; KLF8 (IntAct/BioGRID) [PMID 35140242]; KLF9 (IntAct/BioGRID) [PMID 35140242]; KNOP1 (IntAct/BioGRID) [PMID 28514442, 33961781]; KRR1 (BioGRID) [PMID 33961781]; LENG8 (IntAct/BioGRID) [PMID 28514442, 33961781]; LHX1 (IntAct/BioGRID) [PMID 35140242]; LHX2 (IntAct/BioGRID) [PMID 35140242]; LHX3 (IntAct/BioGRID) [PMID 35140242]; LIN28A (IntAct/BioGRID) [PMID 33961781, 34816099].
ZNF512 interacts with LMNB1 (BioGRID) [PMID 34079125]; LYAR (BioGRID) [PMID 33961781]; MAGEB2 (BioGRID) [PMID 33961781]; MED27 (BioGRID) [PMID 35271311]; MKI67 (BioGRID) [PMID 35271311]; MRM3 (IntAct/BioGRID) [PMID 28514442]; MRPL18 (BioGRID) [PMID 33961781]; MRPS10 (BioGRID) [PMID 24981860]; MST1R (IntAct/BioGRID) [PMID 35384245]; MUSK (IntAct/BioGRID) [PMID 35384245]; MYBBP1A (BioGRID) [PMID 33961781]; MYC (BioGRID) [PMID 29467282, 35013218]; MYCN (BioGRID) [PMID 35013218]; NAT10 (IntAct/BioGRID) [PMID 28514442, 33961781]; NEIL1 (BioGRID) [PMID 33961781]; NEPRO (IntAct/BioGRID) [PMID 28514442, 33961781]; NFIX (IntAct/BioGRID) [PMID 35140242]; NGDN (IntAct/BioGRID) [PMID 28514442, 33961781]; NHLH1 (IntAct/BioGRID) [PMID 35140242]; NIFK (BioGRID) [PMID 33961781]; NMNAT1 (IntAct/BioGRID) [PMID 28514442, 33961781]; NOC2L (IntAct/BioGRID) [PMID 28514442, 33961781]; NOL12 (IntAct/BioGRID) [PMID 26186194, 28514442]; NOL6 (IntAct/BioGRID) [PMID 28514442, 33961781]; NOL8 (IntAct/BioGRID) [PMID 28514442, 33961781].
ZNF512 interacts with NOP2 (IntAct/BioGRID) [PMID 28514442]; NOP53 (IntAct/BioGRID) [PMID 28514442, 33961781]; NOTCH2 (BioGRID) [PMID 33961781]; NPM1 (BioGRID) [PMID 26186194, 33961781]; NPM3 (BioGRID) [PMID 33961781]; NR2C2 (BioGRID) [PMID 30463901]; NR3C1 (BioGRID) [PMID 28611094, 31182584]; NUCKS1 (BioGRID) [PMID 35271311]; NUMA1 (BioGRID) [PMID 35271311]; NUP43 (BioGRID) [PMID 37689310]; NVL (IntAct/BioGRID) [PMID 28514442, 33961781]; PARP1 (BioGRID) [PMID 34079125, 35271311]; PAX6 (IntAct/BioGRID) [PMID 35140242]; PDCD11 (IntAct/BioGRID) [PMID 28514442, 33961781]; PLEKHA4 (BioGRID) [PMID 31091453]; PNMA8A (BioGRID) [PMID 33961781]; POLR1G (BioGRID) [PMID 34079125]; PPAN (IntAct/BioGRID) [PMID 28514442]; PRDM16 (BioGRID) [PMID 30462309]; PRKN (BioGRID) [PMID 35256949, 35509820]; PRKRA (BioGRID) [PMID 33961781]; PRR11 (IntAct/BioGRID) [PMID 26186194, 28514442]; RAB11A (IntAct/BioGRID) [PMID 29568061]; RAB9A (IntAct/BioGRID) [PMID 29568061]; RARA (BioGRID) [PMID 26186194, 33961781].
ZNF512 interacts with RBBP5 (BioGRID) [PMID 37689310]; RBM34 (IntAct/BioGRID) [PMID 28514442]; RBM4B (BioGRID) [PMID 33961781]; RBMX2 (IntAct/BioGRID) [PMID 28514442, 33961781]; RC3H1 (BioGRID) [PMID 30209976]; REPIN1 (BioGRID) [PMID 24981860]; REXO4 (IntAct/BioGRID) [PMID 24981860, 28514442, 33961781]; RIGI (BioGRID) [PMID 32513696]; RNF151 (BioGRID) [PMID 33961781]; RNF2 (BioGRID) [PMID 24457600]; RNF4 (BioGRID) [PMID 29180619]; RPF1 (IntAct/BioGRID) [PMID 28514442, 33961781]; RPL10A (BioGRID) [PMID 33961781]; RPL11 (BioGRID) [PMID 33961781]; RPL13 (IntAct/BioGRID) [PMID 28514442, 33961781]; RPL13A (BioGRID) [PMID 33961781]; RPL14 (IntAct/BioGRID) [PMID 26186194, 28514442, 33961781]; RPL15 (BioGRID) [PMID 33961781]; RPL17 (BioGRID) [PMID 33961781]; RPL18 (IntAct/BioGRID) [PMID 28514442, 33961781]; RPL18A (BioGRID) [PMID 33961781]; RPL19 (BioGRID) [PMID 33961781]; RPL23AP32 (BioGRID) [PMID 33961781]; RPL26 (BioGRID) [PMID 33961781]; RPL26L1 (IntAct/BioGRID) [PMID 28514442, 33961781].
ZNF512 interacts with RPL28 (BioGRID) [PMID 33961781]; RPL3 (BioGRID) [PMID 33961781]; RPL30 (IntAct/BioGRID) [PMID 28514442, 33961781]; RPL31 (BioGRID) [PMID 33961781, 34079125]; RPL32 (IntAct/BioGRID) [PMID 28514442, 33961781]; RPL35 (BioGRID) [PMID 33961781]; RPL36 (BioGRID) [PMID 33961781]; RPL36AL (BioGRID) [PMID 33961781]; RPL37A (IntAct/BioGRID) [PMID 28514442, 33961781]; RPL4 (IntAct/BioGRID) [PMID 28514442, 33961781]; RPL5 (IntAct/BioGRID) [PMID 28514442, 33961781]; RPL7A (BioGRID) [PMID 33961781]; RPL8 (IntAct/BioGRID) [PMID 28514442, 33961781]; RPLP0 (BioGRID) [PMID 33961781]; RPS10 (BioGRID) [PMID 33961781]; RPS19 (BioGRID) [PMID 33961781]; RPS2 (BioGRID) [PMID 33961781]; RPS3A (IntAct/BioGRID) [PMID 28514442, 33961781]; RPS6 (IntAct/BioGRID) [PMID 29568061, 34079125]; RPS8 (BioGRID) [PMID 33961781]; RPS9 (BioGRID) [PMID 33961781]; RPSA (BioGRID) [PMID 33961781]; RPSA2 (BioGRID) [PMID 33961781]; RRP7A (IntAct/BioGRID) [PMID 28514442]; RRP8 (IntAct/BioGRID) [PMID 28514442, 33961781].
ZNF512 interacts with RRS1 (IntAct/BioGRID) [PMID 28514442, 33961781]; RSBN1 (IntAct/BioGRID) [PMID 28514442, 33961781]; RSL1D1 (BioGRID) [PMID 33961781]; SDAD1 (IntAct/BioGRID) [PMID 28514442]; SENP3 (BioGRID) [PMID 33961781]; SIRT7 (BioGRID) [PMID 22586326]; SMC5 (IntAct) [PMID 36373674]; SNRNP40 (BioGRID) [PMID 37689310]; SOX15 (IntAct/BioGRID) [PMID 35140242]; SOX2 (IntAct/BioGRID) [PMID 35140242]; SRP14 (BioGRID) [PMID 33961781]; SRSF1 (BioGRID) [PMID 33961781]; SRSF4 (BioGRID) [PMID 33961781]; SRSF5 (BioGRID) [PMID 33961781]; SRSF6 (BioGRID) [PMID 33961781]; SRSF7 (BioGRID) [PMID 33961781]; SSRP1 (BioGRID) [PMID 35271311]; STAU1 (IntAct/BioGRID) [PMID 28514442, 30948266, 33961781, 36232890]; SURF6 (BioGRID) [PMID 33961781]; TAF1A (IntAct/BioGRID) [PMID 28514442, 33961781]; TFAM (BioGRID) [PMID 32877691]; TGOLN2 (IntAct/BioGRID) [PMID 29568061]; THAP7 (BioGRID) [PMID 26186194]; TIPARP (BioGRID) [PMID 35439318]; TLX2 (IntAct/BioGRID) [PMID 35140242].
ZNF512 interacts with TLX3 (IntAct/BioGRID) [PMID 35140242]; TNFRSF1B (BioGRID) [PMID 33961781]; TRIM67 (BioGRID) [PMID 36215168]; TUBG1 (IntAct/BioGRID) [PMID 29568061]; TUT7 (IntAct/BioGRID) [PMID 28514442, 33961781]; URB1 (IntAct/BioGRID) [PMID 28514442, 33961781]; URB2 (IntAct/BioGRID) [PMID 28514442, 33961781]; UTP23 (BioGRID) [PMID 33961781]; VRK1 (BioGRID) [PMID 35271311]; WDR3 (IntAct/BioGRID) [PMID 28514442, 33961781]; WDR46 (BioGRID) [PMID 28514442, 33961781]; XRCC6 (BioGRID) [PMID 30585729]; YTHDC2 (IntAct/BioGRID) [PMID 28514442, 33961781]; YY1 (IntAct/BioGRID) [PMID 35140242]; ZBTB2 (BioGRID) [PMID 33301849]; ZBTB24 (IntAct/BioGRID) [PMID 28514442]; ZBTB47 (BioGRID) [PMID 33961781]; ZC3H10 (BioGRID) [PMID 33961781]; ZC3H3 (BioGRID) [PMID 33961781]; ZC3HAV1 (BioGRID) [PMID 33961781]; ZCCHC17 (IntAct/BioGRID) [PMID 28514442]; ZNF121 (IntAct/BioGRID) [PMID 28514442]; ZNF273 (IntAct/BioGRID) [PMID 28514442, 33961781]; ZNF330 (BioGRID) [PMID 34079125]; ZNF346 (IntAct/BioGRID) [PMID 28514442, 33961781].
ZNF512 interacts with ZNF431 (IntAct/BioGRID) [PMID 28514442, 33961781]; ZNF467 (BioGRID) [PMID 33961781]; ZNF48 (BioGRID) [PMID 33961781]; ZNF485 (BioGRID) [PMID 33961781]; ZNF593 (IntAct/BioGRID) [PMID 28514442]; ZNF668 (IntAct/BioGRID) [PMID 28514442, 33961781]; ZNF71 (BioGRID) [PMID 33961781]; ZNF724 (IntAct/BioGRID) [PMID 28514442, 33961781]; ZNF771 (IntAct/BioGRID) [PMID 28514442]; ZRANB1 (BioGRID) [PMID 35944360].